GO term: bone growth
Species: Homo sapiens
Database: Gene Ontology annotations
Description: The increase in size or mass of a bone that contributes to the shaping of that bone.
Identifier: GO:0098868
Parent terms: is a organ growth; part of bone development
Child terms with annotated genes: endochondral bone growth (13); intramembranous bone growth (1)
Aspect: biological process
Evidence codes: IDA direct assay; IEA electronic annotation; ISS sequence or structural similarity

Genes annotated directly (6):
- NPR2 (natriuretic peptide receptor 2): involved in, ISS; IEA
- OSTN (osteocrin): involved in, IDA PMID:17951249
- LEP (leptin): involved in, ISS; IEA
- PRKG1 (protein kinase cGMP-dependent 1): involved in, ISS
- TSKU (tsukushi, small leucine rich proteoglycan): involved in, ISS
- LEPR (leptin receptor): involved in, ISS; IEA

Further genes annotated to more specific terms (12):
CTDSPL2, CER1, STC1, EVC, SOX9, ATF2, FBLN5, FGFR2, FGFR3, DDR2, NPPC, RARG
